Organism: Caenorhabditis elegans
Source: WormBase anatomy annotations

Genes expressed here (5):
- hcp-3 (Histone H3-like centromeric protein hcp-3): uncertain, WBPaper00005281
- hlh-1 (Myoblast determination protein 1 homolog): WBPaper00040986; WBPaper00001358; WBPaper00031983
- hlh-2 (Helix-loop-helix protein hlh-2): WBPaper00002826
- hnd-1 (Hand transcription factor 1): WBPaper00040986 | uncertain, WBPaper00006002
- pal-1 (Homeobox protein pal-1): WBPaper00040986; WBPaper00004499

Genes expressed here: WBPaper00040986 (43):
- aptf-4 (Transcription factor aptf-4)
- attf-2 (AT hook Transcription Factor family)
- B0310.2 (C2H2-type domain-containing protein;Putative zinc finger protein B0310.2)
- C25D7.10 (TPT domain-containing protein)
- cdc-5L (Cell division cycle 5-like protein)
- ceh-21 (Homeobox protein ceh-21)
- ceh-41 (Homeobox domain-containing protein)
- ceh-43 (Homeobox domain-containing protein;Homeobox protein ceh-43)
- cwn-1 (Protein Wnt-1)
- dhhc-10 (Palmitoyltransferase)
- die-1 (C2H2-type domain-containing protein)
- eef-1A.1 (Elongation factor 1-alpha)
- egl-27 (Egg-laying defective protein 27;GATA-type domain-containing protein)
- egl-5 (Homeobox protein egl-5)
- eor-1 (C2H2-type domain-containing protein;Zinc finger protein)
- F16B12.6 (DUF7747 domain-containing protein)
- his-72 (Histone H3.3 type 2)
- hmg-1.2 (High mobility group protein 1.2)
- lin-13 (Zinc finger protein lin-13)
- lin-39 (Homeobox protein lin-39)
- lsy-27 (Zinc finger protein lsy-27)
- mep-1 (MOG interacting and ectopic P-granules protein 1)
- mml-1 (BHLH domain-containing protein;Protein WBSCR14 homolog)
- moe-3 (CCCH-type zinc finger protein moe-3)
- myrf-2 (Myelin regulatory factor homolog 2, N-terminal)
- nfyb-1 (Nuclear transcription factor Y subunit nfyb-1)
- nhr-49 (NR LBD domain-containing protein;Nuclear hormone receptor family member nhr-49)
- pbrm-1 (Bromo domain-containing protein;HMG box domain-containing protein)
- saeg-2 (Suppressor of activated egl-4 protein 2)
- sdc-2 (Sex determination and dosage compensation protein sdc-2)
- sdz-28 (BTB domain-containing protein)
- sea-1 (T-box transcription factor 18)
- skr-8 (Skp1-related protein)
- sma-9 (Transcription factor sma-9)
- sup-37 (C2H2-type domain-containing protein)
- swsn-7 (ARID domain-containing protein;SWI/SNF chromatin remodeling complex subunit swsn-7)
- T22C8.3 (C2H2-type domain-containing protein)
- tbx-11 (Putative T-box protein 11)
- tbx-8 (T-box transcription factor tbx-8)
- tbx-9 (T-box transcription factor tbx-9)
- tlp-1 (Zinc finger protein tlp-1)
- vab-7 (Homeobox protein vab-7)
- ZK185.1 (C2H2-type domain-containing protein;Coiled-coil domain-containing protein 52)

Structure: Cppa
embryonic cell
Identifier: WBbt:0006168
Parent terms: is a embryonic cell
